BRI3 (Homo sapiens): relations recorded in curated interaction databases

BRI3 interacts with ABHD16A (IntAct/BioGRID) [PMID 32296183]; BACE1 (BioGRID/HPRD) [PMID 15606899]; BRI3BP (IntAct) [PMID 11860200, 30983867]; DDX39A (BioGRID) [PMID 32393512]; IFITM3 (IntAct) [PMID 30983867]; IL7R (IntAct) [PMID 30983867]; MALL (IntAct/BioGRID) [PMID 32296183]; MGAT1 (IntAct) [PMID 30983867].